Organism: Mus musculus
Source: miEAA, miRWalk GO mature

microRNAs (38):
- mmu-miR-494-3p
- mmu-miR-324-3p
- mmu-miR-24-3p
- mmu-miR-195a-5p
- mmu-miR-30c-5p
- mmu-miR-26a-5p
- mmu-miR-190a-5p
- mmu-miR-34c-5p
- mmu-miR-93-5p
- mmu-miR-142a-3p
- mmu-miR-17-5p
- mmu-miR-9-5p
- mmu-miR-23a-3p
- mmu-mir-132
- mmu-miR-34a-5p
- mmu-miR-338-3p
- mmu-miR-204-5p
- mmu-miR-217-5p
- mmu-miR-181a-5p
- mmu-miR-211-5p
- mmu-miR-135a-5p
- mmu-miR-136-5p
- mmu-miR-132-3p
- mmu-miR-199a-5p
- mmu-miR-301b-3p
- mmu-miR-340-5p
- mmu-miR-449a-5p
- mmu-miR-140-5p
- mmu-miR-218-5p
- mmu-miR-133a-3p
- mmu-miR-205-5p
- mmu-miR-7b-5p
- mmu-miR-19b-3p
- mmu-miR-2861
- mmu-miR-155-5p
- mmu-miR-124-3p
- mmu-mir-137
- mmu-miR-149-5p

microRNA set: GO0043425 bhlh transcription factor binding
